Organism: Mus musculus
Source: Mouse Genome Informatics, Mammalian Phenotype annotations of single-gene genotypes

Genes whose perturbation gives this phenotype (50):
- Alkbh7 (alkB homolog 7): Alkbh7<tm1.1Klng>/Alkbh7<tm1.1Klng> PMID:28726787
- Antxr1 (anthrax toxin receptor 1): Antxr1<tm1.2Lepp>/Antxr1<tm1.2Lepp> PMID:19617532
- Antxr2 (anthrax toxin receptor 2): Antxr2<tm1.2Lepp>/Antxr2<tm1.2Lepp> PMID:19617532
- Apaf1 (apoptotic peptidase activating factor 1): Apaf1<tm1Mak>/Apaf1<tm1Mak> PMID:9753321
- Atm (ataxia telangiectasia mutated): Atm<tm1.1Mmpl>/Atm<tm1.1Mmpl> PMID:26310626
- Bbc3 (BCL2 binding component 3): Bbc3<tm1Ast>/Bbc3<tm1Ast> PMID:14500851
- Casp12 (caspase 12): Casp12<tm1Yuan>/Casp12<tm1Yuan> PMID:10638761
- Casp3 (caspase 3): Casp3<tm1Flv>/Casp3<tm1Flv> PMID:16469926
- Casp9 (caspase 9): Casp9<tm1Mak>/Casp9<tm1Mak> PMID:9708736
- Cd44 (CD44 antigen): Cd44<tm1Mak>/Cd44<tm1Mak> PMID:11342603
- Cebpb (CCAAT/enhancer binding protein beta): Cebpb<tm1Vpo>/Cebpb<tm1Vpo> PMID:9531536
- Cnpy2 (canopy FGF signaling regulator 2): Cnpy2<tm1.2Zhli>/Cnpy2<tm1.2Zhli> PMID:28869608
- Dab2ip (disabled 2 interacting protein): Dab2ip<tm1.1Wami>/Dab2ip<tm1.1Wami> PMID:18281285
- Dapk1 (death associated protein kinase 1): Dapk1<tm1Akc>/Dapk1<tm1Akc> PMID:18806755
- Dph1 (diphthamide biosynthesis 1): Dph1<tm1Bhr>/Dph1<tm1Bhr> PMID:22869748
- Dusp6 (dual specificity phosphatase 6): Dusp6<tm1Jmol>/Dusp6<tm1Jmol> PMID:18753132
- Eef2 (eukaryotic translation elongation factor 2): Eef2<tm1.1Lepp>/Eef2<tm1.1Lepp> PMID:22869748; Eef2<tm1.1Lepp>/Eef2<+> PMID:22869748
- Eef2k (eukaryotic elongation factor-2 kinase): Eef2k<tm1.1Cgpd>/Eef2k<tm1.1Cgpd> PMID:25670349
- Eif2ak2 (eukaryotic translation initiation factor 2-alpha kinase 2): Eif2ak2<tm1Jcbe>/Eif2ak2<tm1Jcbe> PMID:10933401
- Endog (endonuclease G): Endog/D2Wsu81e<tm1Mxu>/Endog<+> PMID:14663139
- Ero1a (endoplasmic reticulum oxidoreductase 1 alpha): Ero1a<Gt(XST171)Byg>/Ero1a<Gt(XST171)Byg> PMID:19752026
- Erp29 (endoplasmic reticulum protein 29): Erp29<tm1Dfer>/Erp29<tm1Dfer> PMID:24370996
- Fadd (Fas associated via death domain): Fadd<tm1Wnt>/Fadd<tm1Wnt> PMID:10862756
- Faf1 (Fas-associated factor 1): Faf1<Gt(XK588)Byg>/Faf1<Gt(XK588)Byg> PMID:23307929
- Glrx (glutaredoxin): Glrx<tm1Ysh>/Glrx<tm1Ysh> PMID:17893043
- Hsf1 (heat shock factor 1): Hsf1<tm1Miv>/Hsf1<tm1Miv> PMID:12112007
- Ift122 (intraflagellar transport 122): Mbd4/Ift122<tm1Abc>/Mbd4/Ift122<tm1Abc> PMID:14614141
- Ip6k2 (inositol hexaphosphate kinase 2): Ip6k2<tm1.1Snyd>/Ip6k2<tm1.1Snyd> PMID:24657168
- Map3k5 (mitogen-activated protein kinase kinase kinase 5): Map3k5<tm1Hijo>/Map3k5<tm1Hijo> PMID:11266364
- Mbd4 (methyl-CpG binding domain protein 4): Mbd4/Ift122<tm1Abc>/Mbd4/Ift122<tm1Abc> PMID:14614141; Mbd4<tm2Abc>/Mbd4<tm2Abc> PMID:14614141
- Mlh1 (mutL homolog 1): Mlh1<tm1Rak>/Mlh1<tm1Rak> PMID:18337503
- Mlkl (mixed lineage kinase domain-like): Mlkl<em1Jhan>/Mlkl<em1Jhan> PMID:23835476; Mlkl<tm1.2Wsa>/Mlkl<tm1.2Wsa> PMID:24012422
- Noa1 (nitric oxide associated 1): Noa1<tm1Tze>/Noa1<tm1Tze> PMID:21118999
- Pacc1 (proton activated chloride channel 1): Pacc1<em1.1Zzq>/Pacc1<em1.1Zzq> PMID:31023925
- Pawr (pro-apoptotic WT1 regulator): Pawr<tm1Jmos>/Pawr<tm1Jmos> PMID:12634851
- Pmaip1 (phorbol-12-myristate-13-acetate-induced protein 1): Pmaip1<tm1Ttg>/Pmaip1<tm1Ttg> PMID:12952892; Pmaip1<tm1Ast>/Pmaip1<tm1Ast> PMID:14500851
- Ppif (peptidylprolyl isomerase F (cyclophilin F)): Ppif<tm1Tsu>/Ppif<tm1Tsu> PMID:19524512
- Raf1 (Raf1 proto-oncogene, serine/threonine kinase): Raf1<tm1Bacc>/Raf1<tm1Bacc> PMID:11296228
- Ripk1 (receptor (TNFRSF)-interacting serine-threonine kinase 1): Ripk1<tm1Geno>/Ripk1<tm1Geno> PMID:24557836
- Ripk3 (receptor-interacting serine-threonine kinase 3): Ripk3<tm1Xidw>/Ripk3<tm1Xidw> PMID:19524512
- Setd7 (SET domain containing (lysine methyltransferase) 7): Setd7<tm1Frga>/Setd7<tm1Frga> PMID:18280244; Setd7<tm1Frga>/Setd7<+> PMID:18280244
- Smug1 (single-strand selective monofunctional uracil DNA glycosylase): Smug1<tm1a(EUCOMM)Hmgu>/Smug1<tm1a(EUCOMM)Hmgu> PMID:22447450
- Spout1 (SPOUT domain containing methyltransferase 1): Spout1<tm1Mxu>/Spout1<+> PMID:14663139
- Spp1 (secreted phosphoprotein 1): Spp1<tm1Rit>/Spp1<tm1Rit> PMID:15165989
- Stat1 (signal transducer and activator of transcription 1): Stat1<tm1Rds>/Stat1<tm1Rds> PMID:10865997
- Stk38 (serine/threonine kinase 38): Stk38<tm1Hem>/Stk38<tm1Hem> PMID:20551432; Stk38<tm1Hem>/Stk38<+> PMID:20551432
- Tmub1 (transmembrane and ubiquitin-like domain containing 1): Tmub1<tm1(KOMP)Vlcg>/Tmub1<tm1(KOMP)Vlcg> PMID:31867855
- Tradd (TNFRSF1A-associated via death domain): Tradd<tm1.1Mak>/Tradd<tm1.1Mak> PMID:18719121
- Trim27 (tripartite motif-containing 27): Trim27<tm1Sis>/Trim27<tm1Sis> PMID:24144979
- Trp53 (transformation related protein 53): Trp53<tm1Brd>/Trp53<tm1Brd> PMID:10508513; Trp53<tm1.1Awbr>/Trp53<tm1.1Awbr> PMID:19779492

Further genes annotated to more specific terms (31):
- Apex1 (apurinic/apyrimidinic endonuclease 1)
- Chek2 (checkpoint kinase 2)
- Cul9 (cullin 9)
- Cycs (cytochrome c, somatic)
- Ddb2 (damage specific DNA binding protein 2)
- Dino (damage induced long noncoding RNA)
- Ercc2 (excision repair cross-complementing rodent repair deficiency, complementation group 2)
- Glipr1 (GLI pathogenesis related 1)
- Gpx1 (glutathione peroxidase 1)
- H1f2 (H1.2 linker histone, cluster member)
- Hells (helicase, lymphoid specific)
- Hint1 (histidine triad nucleotide binding protein 1)
- Hipk1 (homeodomain interacting protein kinase 1)
- Hipk2 (homeodomain interacting protein kinase 2)
- Irf3 (interferon regulatory factor 3)
- Jun (Jun proto-oncogene, AP-1 transcription factor subunit)
- Map2k6 (mitogen-activated protein kinase kinase 6)
- Mdm2 (MDM2 proto-oncogene)
- Mdm4 (MDM4 regulator of p53)
- Mre11a (MRE11A homolog A, double strand break repair nuclease)
- Nbn (nibrin)
- Oma1 (OMA1 zinc metallopeptidase)
- Per2 (period circadian clock 2)
- Perp (PERP, TP53 apoptosis effector)
- Ptpn6 (protein tyrosine phosphatase, non-receptor type 6)
- Rad51d (RAD51 paralog D)
- Rchy1 (ring finger and CHY zinc finger domain containing 1)
- Shc1 (src homology 2 domain-containing transforming protein C1)
- Tnfrsf10b (tumor necrosis factor receptor superfamily, member 10b)
- Trp63 (transformation related protein 63)
- Xpa (xeroderma pigmentosum, complementation group A)

Phenotype: decreased sensitivity to induced cell death
increase in the exposure level to an agent that is required to induce cessation of function at the cellular level
Identifier: MP:0008944
Synonyms: decreased susceptibility to induced cell death; increased resistance to induced cell death; reduced sensitivity to induced cell death
Parent terms: is a abnormal induced cell death
Child terms with annotated genes: decreased cellular sensitivity to ionizing radiation induced cell death (27); decreased cellular sensitivity to ultraviolet irradiation induced cell death (12); decreased cellular sensitivity to DNA damaging agent induced cell death (5)
